Organism: Nakaseomyces glabratus CBS 138
Source: Gene Ontology annotations
Aspect: biological process
Evidence codes: IEA electronic annotation

Genes annotated directly (1):
- CAGL0L11000g: acts upstream of or within, IEA

GO term: uroporphyrinogen III biosynthetic process
The chemical reactions and pathways resulting in the formation of uroporphyrinogen III.
Identifier: GO:0006780
Synonyms: uroporphyrinogen III anabolism; uroporphyrinogen III biosynthesis; uroporphyrinogen III formation; uroporphyrinogen III synthesis
Parent terms: is a porphyrin-containing compound biosynthetic process; is a carboxylic acid biosynthetic process; is a uroporphyrinogen III metabolic process
